Digestion
Rattus norvegicus, Reactome, Enrichment Map gene sets

Identifier: 10184851
Note: members projected from human orthologs

Genes (16):
Alpi, Cel, Chia, Chit1, Clps, Guca2a, Guca2b, Gucy2c, Lct, Lipf, LOC120100609, Pir, Pnlip, Pnliprp1, Pnliprp2, Si
